Compounds and their targets, Probes & Drugs
Organism: Homo sapiens
Each line gives the genes, then the name.

REP (inhibitor; covalent) -> PD195029
REP (inhibitor; covalent) -> PD195047
REP (inhibitor; covalent) -> PD195086
REP (inhibitor; covalent) -> PD195173
REP (inhibitor; covalent) -> PD195311
REP (inhibitor; covalent) -> PD195362
REP (inhibitor; covalent) -> PD195422
REP (inhibitor; covalent) -> PD195548
REP (inhibitor; covalent) -> PD195607
REP (inhibitor; covalent) -> PD195610
REP (inhibitor; covalent); 1A (inhibitor; covalent) -> PD195308
REP (inhibitor; covalent; biochemical pActivity 4.06) -> PD193562
REP (inhibitor; covalent; biochemical pActivity 4.15); PRSS1 (biochemical pActivity 4.0) -> PD193901
REP (inhibitor; covalent; biochemical pActivity 4.68) -> PD194552
REP (inhibitor; covalent; biochemical pActivity 5.03) -> PD194356
REP (inhibitor; covalent; biochemical pActivity 5.18) -> PD193840
REP (inhibitor; covalent; biochemical pActivity 5.44); PRSS1 (biochemical pActivity 4.0) -> PD194677
REP (inhibitor; covalent; biochemical pActivity 5.46); PRSS1 (biochemical pActivity 4.0) -> PD193302
REP (inhibitor; covalent; biochemical pActivity 5.48); PRSS1 (biochemical pActivity 4.0) -> PD194675
REP (inhibitor; covalent; biochemical pActivity 5.6); PRSS1 (biochemical pActivity 4.0) -> PD194678
REP (inhibitor; covalent; biochemical pActivity 5.66) -> GRL-1720
REP (inhibitor; covalent; biochemical pActivity 5.71) -> PD194025
REP (inhibitor; covalent; biochemical pActivity 5.9) -> PD194183
REP (inhibitor; covalent; biochemical pActivity 6.17) -> PD193964
REP (inhibitor; covalent; biochemical pActivity 6.17; cellular pActivity 6.11); CTSL (inhibitor; biochemical pActivity 6.53) -> MPro 13b
REP (inhibitor; covalent; biochemical pActivity 6.35; cellular pActivity 6.17) -> PD194434
REP (inhibitor; covalent; biochemical pActivity 6.46) -> PD193902
REP (inhibitor; covalent; biochemical pActivity 6.52; cellular pActivity 6.52) -> PD194934
REP (inhibitor; covalent; biochemical pActivity 6.82) -> PD194712
REP (inhibitor; covalent; biochemical pActivity 6.94) -> PD193906
REP (inhibitor; covalent; biochemical pActivity 7.0) -> PD193955
REP (inhibitor; covalent; biochemical pActivity 7.02; cellular pActivity 7.02) -> PD195496
REP (inhibitor; covalent; biochemical pActivity 7.06); 1A (biochemical pActivity 6.3) -> PD194709
REP (inhibitor; covalent; biochemical pActivity 7.07; cellular pActivity 7.07) -> PD195498
REP (inhibitor; covalent; biochemical pActivity 7.19) -> PD194069
REP (inhibitor; covalent; biochemical pActivity 7.28; cellular pActivity 6.18); 1A (biochemical pActivity 7.28) -> Bofutrelvir
REP (inhibitor; covalent; biochemical pActivity 7.29) -> PD195025
REP (inhibitor; covalent; biochemical pActivity 7.3); 1A (inhibitor; covalent) -> PD168800
REP (inhibitor; covalent; biochemical pActivity 7.4) -> PD168801
REP (inhibitor; covalent; biochemical pActivity 7.44; cellular pActivity 5.96) -> PD195024
